ADCK1
Homo sapiens, Harmonizome dataset Pathway Commons Protein-Protein Interactions

aarF domain containing kinase 1.  (NCBI Entrez Gene Database, 57143)

Link: http://www.ncbi.nlm.nih.gov/gene/57143
Set type: interacting protein
Association: protein-protein associations from low-throughput or high-throughput protein-protein interaction data
Measurement: association by data aggregation

Genes (175):
AAK1, ABL2, ACOX3, ACTB, ACTN4, ACVR1, ACVR1B, ACVR2B, ADAM28, ADK, AFF4, ALDOA, ALPK3, ANAPC5, ANAPC7, ANP32A, ANXA2, AP2A1, AP2B1, AP2M1, ARAF, ATAD3B, ATF2, ATP5F1A, ATP5F1B,
ATP5F1C, AURKA, AURKB, AZI2, BMP2K, BMPR1A, BRAF, BRD3, BTK, C2CD5, CAD, CAMK2B, CAMK2D, CAMK2G, CAMKK2, CCNH, CDK1, CDK12, CDK2, CDK5, CDK7, CDK9, CLK1, COQ8A, CSK,
CSNK1A1, CSNK1D, CSNK1E, CSNK1G3, CSNK2A1, CSNK2A2, CSNK2B, DCK, DCTPP1, DDR1, DOK1, DOK2, DYRK1A, EIF2AK1, EIF2AK4, EIF3J, EPHB1, EPHB2, EPHB4, EXOC5, FER, FGFR1, FRYL, FYN, G3BP1,
GAK, GAPVD1, GFPT1, GRAMD1A, GSK3A, GSK3B, HCK, HIPK1, HRNR, HSP90AB1, INPPL1, JAK1, JAK2, KIT, LIMK1, LIMK2, LSM14A, LYN, MAP2K2, MAP3K11, MAP3K2, MAP3K3, MAP3K4, MAP4K2, MAP4K5,
MAPK1, MAPK14, MAPK3, MAPK6, MAPK9, MARK2, MARK3, MARK4, MELK, MLLT1, MNAT1, NCK2, NEK11, NEK9, NLK, NQO2, NTRK1, PAK4, PDE4A, PDHA1, PDPK1, PIP4K2C, PKMYT1, PKN1, PKN3,
PLK4, PRKAA1, PRKAB1, PRKAB2, PRKCA, PRKCB, PRKCD, PRKCQ, PRKD2, PRKDC, PTK2, PTK2B, PTPN18, RAB1A, RIPK2, RPS6KA1, RPS6KA2, RPS6KA3, SACK1A, SEC16A, SHC1, SIK2, SIK3, SLK, SPEG,
SRC, SRRM2, SSB, STK16, SYK, TANK, TAOK1, TAOK3, TBK1, TBKBP1, TEC, TESK2, TGFBR1, TMEM94, TMX1, TNFRSF14, TNIK, TNK1, TNK2, TTN, TUBA1B, TYK2, ULK3, WEE1, YES1
